Organism: Caenorhabditis elegans
Source: Alliance of Genome Resources curated wild-type expression

Genes expressed here (4):
- egl-18 (Putative transcription factor egl-18): (Nematoda Life Stage, in situ reporter) PMID:11532911
- elt-6 (Transcription factor elt-6): (Nematoda Life Stage, in situ reporter) PMID:11532911
- hlh-2 (Helix-loop-helix protein hlh-2): (Nematoda Life Stage, immunohistochemistry) PMID:9187144
- pha-4 (Defective pharyngeal development protein 4): (Nematoda Life Stage, immunohistochemistry) PMID:9649499

Structure: ABarapaa
embryonic cell
Identifier: WBbt:0006515
Parent terms: is a embryonic cell
